microRNA set: Smarcd1
Species: Mus musculus
Database: miEAA, miRTarBase mature

microRNAs (3):
mmu-miR-7b-5p, mmu-miR-122-5p, mmu-miR-541-5p
